Kinase: MSK1/RPS6KA5
Species: Homo sapiens
Database: PTMsigDB
Category: kinase substrate sites curated by PhosphoSitePlus

Substrates and sites (15):
- ATF1 (activating transcription factor 1): S63
- TH (tyrosine hydroxylase): S40
- KDM3A (lysine demethylase 3A): S264
- P68431: S10; S28
- SRF (serum response factor): S103
- RARA (retinoic acid receptor alpha): S369
- ELK1 (ETS transcription factor ELK1): S383
- RPS6KA5 (ribosomal protein S6 kinase A5): S376; S381; S212; S752; S750; S758
- LRRC8A (leucine rich repeat containing 8 VRAC subunit A): S217
- CREB1 (cAMP responsive element binding protein 1): S119
- RELA (RELA proto-oncogene, NF-kB subunit): S276
- CBX3 (chromobox 3): S93
- ATXN1 (ataxin 1): S775
- P0C0S8: S1
- WNK1 (WNK lysine deficient protein kinase 1): T60
